Disease: Isolated congenitally uncorrected transposition of the great arteries
Species: Homo sapiens
Database: Orphanet rare diseases and associated genes
Identifier: ORPHA:216718
Parent terms: is a Congenitally uncorrected transposition of the great arteries

Associated genes (4):
- CFC1 (cryptic, EGF-CFC family member 1): candidate gene tested, (not yet assessed) PMID:11799476
- GDF1 (growth differentiation factor 1): major susceptibility factor, (not yet assessed)
- MED13L (mediator complex subunit 13L): major susceptibility factor, (not yet assessed)
- ZIC3 (Zic family zinc finger 3): major susceptibility factor, PMID:23427188
